Phyllodiscus semoni: curated Gene Ontology annotations
Source: UniProt-GOA
Evidence codes: ISS sequence or structural similarity

extracellular region (cellular component, GO:0005576)
- P0DL56 (DELTA-alicitoxin-Pse1b): located in, ISS
- P0DL55 (DELTA-alicitoxin-Pse1a): located in, ISS

nematocyst (cellular component, GO:0042151)
- P0DL56: located in, ISS
- P0DL55: located in, ISS
